# TT2 (AT5G35550)

Organism: Arabidopsis thaliana
Source: AGRIS AtRegNet

Confirmed direct targets, activated (2):
- FUS3 (AP2/B3-like transcriptional factor family protein)
- BAN (NAD(P)-binding Rossmann-fold superfamily protein)
